type 1 melanocortin receptor binding
Gallus gallus, Gene Ontology annotations

Binding to a type 1 melanocortin receptor.

Identifier: GO:0070996
Parent terms: is a melanocortin receptor binding
Aspect: molecular function
Evidence codes: IBA biological aspect of ancestor; IEA electronic annotation

Genes annotated directly (3):
- AGRP (agouti related neuropeptide): enables, IBA
- ASIP (agouti signaling protein): enables, IEA
- POMC (proopiomelanocortin): enables, IEA
